# Hallucinations, Visual

Organism: Homo sapiens
Source: DisGeNET, all sources
Class: Sign or Symptom

Score 0.3 or more (1):
HOMER1

Score 0.1 to 0.3 (18):
- SNCA (synuclein alpha)
- CACNA1A (calcium voltage-gated channel subunit alpha1 A)
- CPOX (coproporphyrinogen oxidase)
- EIF4G1 (eukaryotic translation initiation factor 4 gamma 1)
- GBA1 (glucosylceramidase beta 1)
- PPOX (protoporphyrinogen oxidase)
- SNCB (synuclein beta)
- EPM2A (EPM2A glucan phosphatase, laforin)
- FIG4 (FIG4 phosphoinositide 5-phosphatase)
- DNAJC13 (DnaJ heat shock protein family (Hsp40) member C13)
- ATP13A2 (ATPase cation transporting 13A2)
- FBXO7 (F-box protein 7)
- GIGYF2 (GRB10 interacting GYF protein 2)
- CLN6 (CLN6 transmembrane ER protein)
- VPS35 (VPS35 retromer complex component)
- DNAJC5 (DnaJ heat shock protein family (Hsp40) member C5)
- LRRK2 (leucine rich repeat kinase 2)
- NHLRC1 (NHL repeat containing E3 ubiquitin protein ligase 1)

Score below 0.1, mostly text-mined (20):
SLC6A3 APOE BCHE SMUG1 ACHE CCK CHM COMT DRD1 DRD3 DRD4 OPN1MW GRN GRM5 PITX3 TH VWF ATAD1 OPN1MW2 OPN1MW3

UMLS: C0233763
